SUSD1 (Homo sapiens): relations recorded in MSigDB transcription factor motif sets

SUSD1 has its expression controlled by ELK1; GATA1; GATA3; LMO2; RREB1; SRF.